GO term: L-methionine biosynthetic process
Species: Canis lupus familiaris
Database: Gene Ontology annotations
Description: The chemical reactions and pathways resulting in the formation of L-methionine, the L-enantiomer of (2S)-2-amino-4-(methylsulfanyl)butanoic acid.
Identifier: GO:0071265
Synonyms: L-methionine anabolism; L-methionine biosynthesis; L-methionine formation; L-methionine synthesis
Parent terms: is a sulfur amino acid biosynthetic process; is a L-methionine metabolic process; is a aspartate family amino acid biosynthetic process
Child terms with annotated genes: L-methionine salvage (4)
Aspect: biological process
Evidence codes: IBA biological aspect of ancestor; IEA electronic annotation

Genes annotated directly (2):
- MTRR (5-methyltetrahydrofolate-homocysteine methyltransferase reductase): involved in, IBA; IEA
- MTR (5-methyltetrahydrofolate-homocysteine methyltransferase): involved in, IBA; IEA

Further genes annotated to more specific terms (3):
BHMT, BHMT2, NIT2
